GO term: ADP:phosphate antiporter activity
Species: Canis lupus familiaris
Database: Gene Ontology annotations
Description: Enables the transfer of ADP from one side of a membrane to the other according to the reaction: ADP(out) + phosphate(in) = ADP(in) + phosphate(out).
Identifier: GO:0140988
Synonyms: ADP:inorganic phosphate antiporter activity; inorganic phosphate:ADP antiporter activity
Parent terms: is a ADP transmembrane transporter activity; is a organophosphate:phosphate antiporter activity
Aspect: molecular function
Evidence codes: IBA biological aspect of ancestor; IEA electronic annotation

Genes annotated directly (3):
- SLC25A23 (solute carrier family 25 member 23): enables, IBA; IEA
- SLC25A41 (solute carrier family 25 member 41): enables, IBA
- LOC490131 (calcium-binding mitochondrial carrier protein SCaMC-1-like): enables, IBA
